Organism: Xenopus laevis
Source: Gene Ontology annotations
Aspect: biological process
Evidence codes: IEA electronic annotation; IMP mutant phenotype; ISS sequence or structural similarity

Genes annotated directly (2):
- irx3.L (iroquois homeobox 3 L homeolog): acts upstream of or within, IMP PMID:17875669
- lifr.L (LIF receptor subunit alpha L homeolog): acts upstream of or within, IMP PMID:30578761

Genes annotated directly: acts upstream of or within, ISS (8):
- tcf21.L (transcription factor 21 L homeolog)
- arl3.S (ARF like GTPase 3 S homeolog)
- hnf1b.S (HNF1 homeobox B S homeolog)
- tfap2b.L (transcription factor AP-2 beta L homeolog)
- lhx1.L (LIM homeobox 1 L homeolog)
- bag6.L (BAG cochaperone 6 L homeolog)
- bag6.S (BAG cochaperone 6 S homeolog)
- XB5871033.L (provisional ortholog of core 1 synthase, glycoprotein-N-acetylgalactosamine 3-beta-galactosyltransferase 1 L homeolog)

Genes annotated directly: acts upstream of or within, IEA (4):
sulf1.S, sulf2.L, sulf2.S, sulf1.L

Further genes annotated to more specific terms (42):
- bmp7.L (bone morphogenetic protein 7, gene 1 L homeolog)
- bmp7.S (bone morphogenetic protein 7, gene 1 S homeolog)
- chrd.S (chordin, gene 1 S homeolog)
- cirbp.L (cold inducible RNA binding protein L homeolog)
- cirbp.S (cold inducible RNA binding protein S homeolog)
- fgf1.L (fibroblast growth factor 1 L homeolog)
- foxc1.L (forkhead box C1 L homeolog)
- fzd8.L (frizzled class receptor 8 L homeolog)
- gdnf.L (glial cell derived neurotrophic factor L homeolog)
- grem1.L (gremlin 1, DAN family BMP antagonist L homeolog)
- hey1.S (hes related family bHLH transcription factor with YRPW motif 1 S homeolog)
- invs.L (inversin L homeolog)
- irx1.L (iroquois homeobox 1 L homeolog)
- irx1.S (iroquois homeobox 1 S homeolog)
- lmx1b.S (LIM homeobox transcription factor 1, beta, gene 1 S homeolog)
- map3k10.L (mitogen-activated protein kinase kinase kinase 10 L homeolog)
- mecom.S (MDS1 and EVI1 complex locus S homeolog)
- ndrg1.L (N-myc downstream regulated 1 L homeolog)
- ndrg1.S (N-myc downstream regulated 1 S homeolog)
- nup85.L (nucleoporin 85kDa L homeolog)
- osr1.L (odd-skipped related transcription factor 1 L homeolog)
- osr1.S (odd-skipped related transcription factor 1 S homeolog)
- osr2.L (odd-skipped related transcription factor 2 L homeolog)
- osr2.S (odd-skipped related transcription factor 2 S homeolog)
- pax8.L (paired box 8 L homeolog)
- pdzk1ip1.S (pdzk1 interacting protein 1 S homeolog)
- prdm15.L (PR domain 15 L homeolog)
- sall1.L (spalt-like transcription factor 1 L homeolog)
- sall1.S (spalt-like transcription factor 1 S homeolog)
- sall4.L (spalt-like transcription factor 4 L homeolog)
- sox7.L (SRY-box 7 L homeolog)
- triap1.L (TP53 regulated inhibitor of apoptosis 1 L homeolog)
- triap1.S (TP53 regulated inhibitor of apoptosis 1 S homeolog)
- ube2d4.L (ubiquitin conjugating enzyme E2 D4 L homeolog)
- wls.L (wntless Wnt ligand secretion mediator L homeolog)
- wnt11.S (Wnt family member 11 S homeolog)
- wnt11b.L (wingless-type MMTV integration site family, member 11B L homeolog)
- wnt4.L (Wnt family member 4 L homeolog)
- wt1.L (WT1 transcription factor L homeolog)
- wt1.S (WT1 transcription factor S homeolog)
- zfp36l2.L (ZFP36 ring finger protein-like 2 L homeolog)
- zfp36l2.S (ZFP36 ring finger protein-like 2 S homeolog)

GO term: kidney development
The process whose specific outcome is the progression of the kidney over time, from its formation to the mature structure. The kidney is an organ that filters the blood and/or excretes the end products of body metabolism in the form of urine.
Identifier: GO:0001822
Parent terms: is a animal organ development; part of renal system development
Child terms with annotated genes: metanephros development (9); mesonephros development (6); pronephros development (37); kidney morphogenesis (17); cell differentiation involved in kidney development (4); kidney vasculature development (2); nephron development (23); collecting duct development (1); kidney epithelium development (23); kidney mesenchyme development (1); cell proliferation involved in kidney development (1)
